# HOXA5

Organism: Homo sapiens
Source: miEAA, TransmiR Transcription factors precursor

microRNAs (2):
hsa-mir-4485, hsa-mir-12136
